golgi apparatus part
Homo sapiens, Harmonizome dataset GO Cellular Component Annotations 2015

Any constituent part of the Golgi apparatus, a compound membranous cytoplasmic organelle of eukaryotic cells, consisting of flattened, ribosome-free vesicles arranged in a more or less regular stack. (Gene Ontology, GO_0044431)

Link: http://amigo.geneontology.org/amigo/term/GO:0044431
Set type: cellular component

Genes (788):
COG3, IGF2R, CHPF, POSTN, RAC1, HS3ST1, ACTR3, NGF, TLR3, SCARA3, SNX9, SEC24B, MUC13, DEFA3, SGMS2, GNPNAT1, SLC35A3, ST3GAL6, CERS1, BLZF1, ARFIP1, XYLT1, AQP2, COG6, AP1B1,
MALL, OSBP, B3GNT5, TOM1L1, PROS1, MARCHF4, B4GALNT2, ST8SIA2, GALNT15, SULF1, TAPBPL, SLC35D2, PRKCI, AGTRAP, GCNT1, OMD, GFY, ARFGEF2, F2, VAPB, CHIC2, ST8SIA4, B3GALNT1, TLR7, PAQR3,
BOK, HS6ST1, ABCA5, ERGIC1, SNAPIN, SCAMP1, NDST4, DPY30, NCALD, CLVS2, PMEPA1, DOP1B, RAB9A, DSEL, FUT3, ARRB1, CAMK1G, PGAP3, SGMS1, MAP6D1, GPC6, UNC93B1, RHOU, GBF1, PITPNB,
CDIPT, COPB2, DNM2, GPC2, VCPIP1, GPC4, CHSY3, ST6GALNAC6, SORL1, GASK1B, ACBD3, CREB3L4, RAB21, SYNRG, LST1, CHST6, HLA-DQB2, C1GALT1, VPS51, CHPF2, EMP2, B3GALT6, POC1B-GALNT4, CLCN3, NSF,
SEC24D, ATP2C2, FLNA, VAMP4, PTGES2, PSD4, C1GALT1C1, STEAP4, CLASP2, GOLGA2, EXT1, NSG1, FUT1, COPG1, GALNT8, GOLPH3L, GCC1, FUT9, DEFA6, NOTCH3, NDFIP2, CHID1, CHAC1, GALNT13, CHST3,
PITPNM1, GAL3ST4, B3GNT4, ASAP2, VAC14, GCNT3, CYTH4, PLEKHA8, SYT17, MMP11, LPCAT1, RBFOX1, SDC3, VPS45, B3GNT7, POMGNT1, NUMA1, STX8, ST3GAL4, RNF13, GOLGA8B, GALNT12, FUT6, STX16, MTOR,
CALN1, GOLPH3, RAB2B, SEC13, CHST8, CHP1, CLSTN2, CSGALNACT1, PCSK6, CNGA4, HS2ST1, EBAG9, RTN3, MGAT5B, GPC1, CHST15, ST6GALNAC1, MGAT4B, FUT2, SLC35B4, SDC1, ELAPOR1, AP1G2, PDGFB, SCFD1,
CHST5, SLC9A7, TPST2, GALNT9, MAP4K2, B3GNT1, SREBF2, B3GAT1, GALNT17, GOLT1A, COPG2, ATL1, LPCAT2, GALNT10, STX5, SEC16B, MGAT5, RAB1A, RIC3, DENND5A, MMD2, HLA-DPA1, RND3, FUT8, A4GNT,
CABP1, PDCD10, TNKS2, PSEN1, RHBDF1, ZDHHC17, CLTA, CHST13, CANT1, GOLGA3, COG2, HACE1, CYTH1, GOLGB1, PLK3, GBA2, BCAN, RAB13, ARHGAP32, MYO18A, VCAN, GCNT4, RAB36, SCAP, MGAT4A,
CAV1, INS, BIRC6, SDC2, ARHGAP21, NRAS, XYLT2, ST3GAL2, RGP1, STX12, MMGT1, GRB14, WNT7A, B3GNT8, ARFGEF1, AGRP, IFT20, WHAMM, RER1, IRGM, MPHOSPH9, SPPL2A, PPIL2, AP1M1, NAGPA,
GBGT1, ATP9A, SLC35C1, BET1L, SVIP, FKTN, LMAN1, ARF1, RAB29, CAV2, SCAMP5, AP3D1, GBP2, GORASP2, YIF1A, PCSK1N, AP1S2, GGA3, B4GALNT1, LMAN2, CYTH2, B4GALT3, SYS1, MAPK8IP3, TMEM167B,
GOSR2, CD1E, KERA, SULF2, ICA1, SPG21, MYO1B, SDF4, SEC24C, CBY1, ENTPD4, HLA-DQB1, B3GALT1, COG7, SOD3, FZD5, MUC16, NCS1, ST3GAL3, SDC4, ITM2B, NDST1, ST6GALNAC3, VAMP5, CLIP3,
TMEM165, ARSL, GSAP, STK26, GOLGA4, MAN2A1, ST8SIA1, ACER2, ECPAS, NOS3, CLTC, TLR8, RHO, RAB32, ST8SIA5, CHSY1, GAL3ST3, TMED10, MMP16, CHST11, C6orf89, NDST2, HS3ST5, CBFA2T3, SLC35A2,
NAA60, RASIP1, HLA-DRB1, ARFRP1, CHST7, MAN2A2, GPC5, HLA-G, BECN1, B3GNT3, TAS2R16, CABP7, IL15RA, EGFR, ROCK1, CLCN5, RAB31, RHEB, GALNT5, MARCHF9, ARFIP2, NCAM1, BSG, ATG9A, MARCHF1,
CUL3, STEAP2, ACER3, SCOC, ATXN2, TGFBI, SLC9A8, PJA2, SLC35A5, PRELP, WNT6, FBXO8, F10, PKMYT1, GOLGA7B, UGCG, SLC2A4, ABCG1, NOTCH1, GOLGA7, TAPBP, YIPF6, MUC4, CDH1, CHST9,
PROZ, HS3ST4, RNF121, HLA-DQA2, RAB38, TPST1, ZDHHC13, FNDC3A, POFUT4, GIMAP1, SMPD4, APC2, ST6GALNAC5, RIC1, ARL3, UXS1, GALNT16, RAB34, SCAMP3, MUC17, SACM1L, PSD2, GALNT6, CDC42, GORASP1,
AP2A1, GGA2, VAMP2, B4GALNT4, RAB1B, CYTH3, COG4, CHST2, KLHL12, TGFB1, MUC15, RAB2A, DIPK2A, PROC, ARFGAP1, WNT1, AGRN, LGR6, AP1S3, GOSR1, VRK1, PSD3, ST6GAL2, DCN, SLC35A4,
KIF13A, QPCTL, B3GALT4, CNST, PI4KA, HID1, ABO, ST6GALNAC2, B3GAT3, GOPC, PACSIN1, GALNT3, TMED2, ARL1, WNT5A, TNKS, WNT3, PLCE1, INPP5E, HLA-F, GPER1, RGS20, ARFGEF3, SH3GL2, AP1G1,
COG5, HLA-DPB1, USO1, NDST3, ATP7B, HLA-DRA, SLC30A6, LDLRAP1, DSE, FAM20B, CLTCL1, PARM1, OCRL, LGR5, RAB12, HS3ST3A1, DYNAP, LARGE1, KLHL20, GOLGA1, GNPTG, B4GALNT3, ADAM10, CNIH1, STK16,
HSPG2, PSEN2, PACS1, TMEM167A, SNAP25, GALNTL6, GJA1, CSPG5, MAN1C1, GALNT7, STX6, SPPL3, MGAT1, TRIP11, VAMP7, FKRP, ERC1, YIPF5, HS6ST2, MFNG, ARCN1, B3GALT2, TLR9, CAV3, MLANA,
B3GNT9, UST, ST6GALNAC4, WNT3A, ZG16, POFUT3, ST8SIA3, CD74, LUM, PDGFC, PREB, CNGB1, SURF4, KDELR1, RAB7B, WNT5B, MBTPS2, STX4, PSD, SEC31A, ATP2C1, AP4B1, SEC16A, TMCO1, IQSEC2,
NECAB3, RAB35, HLA-DRB3, SEC23A, PDGFD, RNF24, SH3GLB1, PNPLA8, MUC2, CYP2E1, UNC50, GALNT11, MON2, DHCR24, EXT2, SLC39A13, PKD1, COG8, TMEM115, GAD2, DEFA5, ZDHHC21, RNF175, RAB27B, COPA,
ZDHHC3, SPPL2B, PGAP2, PCSK7, AP4M1, CSPG4, CLN3, PI4KB, VPS53, GRM6, SEC24A, DEFB1, NOSIP, B3GALNT2, SLC24A5, CNGA2, AP1M2, FUT5, TMED9, CIMAP3, COPB1, TMEM59L, HS3ST2, CA4, WLS,
GOLGA8A, RAB8A, GLIPR2, RXYLT1, MAN1A1, COPE, GALNT1, TMED3, TMBIM4, NOTCH4, GPSM1, NSG2, B3GNT6, TBC1D20, FURIN, B4GALT5, DBNL, MICALL1, B4GALT7, CLSTN1, SLC35B2, GBP1, SAR1B, RAP1GAP, APH1A,
SEC23B, BICD1, FMOD, PHETA1, MUC6, SLC35A1, RFFL, SCYL1, MUC20, ENTPD6, NDFIP1, TMEM79, RAB11A, GNPTAB, ST3GAL5, BACE1, GCC2, GCNT2, IQSEC3, GAL3ST1, GXYLT1, HYAL2, OPTN, RAB33B, DEFA4,
ARFGAP2, CHST14, ST6GAL1, TNFRSF1A, GAS6, CRHR1, MMP24, COPZ1, ACR, TRAPPC4, CIT, LAP3, IL17RD, ARAP1, GOLGA5, MBTPS1, GOLT1B, TMEM59, SEC22B, ACP3, RASGRP1, LEPROT, AFTPH, TRAPPC10, B3GALT5,
B4GALT6, COG1, COPZ2, RAB6B, GALNT2, TGOLN2, NOTCH2, RAB14, ZFYVE1, TEX261, PDGFA, ST8SIA6, CLSTN3, RAB10, MGAT3, MMP14, MUCL1, BGN, BET1, RAB26, SRGN, VTI1A, MANEAL, GABARAPL2, QSOX1,
CLVS1, VPS54, TJAP1, PLD1, RAB6A, HLA-E, B3GAT2, PLD4, AZIN2, GALNT18, SLC33A1, RFNG, ECE2, PCSK5, ZDHHC9, MUC5B, SLC50A1, ARFGAP3, INPP5K, HRAS, FIG4, ST3GAL1, CLTB, BCAP31, PRKD1,
TMEM130, MOB4, FUT4, NMNAT2, SCAMP2, WIPI1, CHPT1, CHST4, TRAPPC8, MUC1, HEPACAM2, CHST12, B3GNT2, SMPD3, HLA-DRB5, TPTE2, DNMBP, WNT7B, TMF1, PHETA2, ATP9B, HS3ST3B1, GOLIM4, LRRK2, LFNG,
AP1S1, ATP7A, ABCA7, FUT7, SREBF1, GLG1, PIKFYVE, TRIM23, TLCD3B, RHBDD2, LLGL1, MAN1A2, GAL3ST2, F7, WNT4, TYR, B4GALT1, SLC16A13, SYBU, CSGALNACT2, STX18, B4GALT2, ATF6, GALNT14, A4GALT,
CHST1, MGAT4C, PSENEN, GABARAP, GLCE, MANEA, COP1, IQSEC1, ARF3, SORT1, LARGE2, HLA-DRB4, LMAN2L, CHST10, MUC7, RASSF9, B2M, GCNT7, F9, NCAN, AP3B2, OGN, MUC21, UBIAD1, NBEA,
RAB8B, STX10, VAPA, YKT6, NSFL1C, GPC3, RAB30, PXYLP1, MGAT2, SLC35B3, RAB11FIP5, TMEM132A, B4GALT4
